# immunodeficiency 36

Organism: Homo sapiens
Source: Rat Genome Database disease ontology annotations
Evidence codes: IAGP association of genotype and phenotype

A combined T cell and B cell immunodeficiency characterized by infantile or childhood onset of recurrent bacterial respiratory tract infections, lymphoproliferation, variable antibody deficiency (sometimes with hyper IgM), chronic viral infection (EBV, CMV), and autoimmunity that has material basis in heterozygous mutation in the PIK3R1 gene on chromosome 5q13.

Genes annotated directly (1):
- PIK3R1 (phosphoinositide-3-kinase regulatory subunit 1): IAGP from ClinVar; IAGP from OMIM; IAGP from ClinVar PMID:10768093; 4 more

Identifier: DOID:0111949
Synonyms: activated phosphoinositide 3-kinase delta syndrome 2; activated PI3K-delta syndrome 2; APDS2; IMD36; immunodeficiency-36 with lymphoproliferation
Parent terms: is a autosomal dominant disease; is a combined T cell and B cell immunodeficiency
